HDAC2 (histone deacetylase 2) (part 4 of 10)
Homo sapiens, GTRD 20.06

Method: at least one ChIP-seq meta-cluster of the factor in the promoter, -1000 to +100 bp from the transcription start site

Bound genes, continued:
ENSG00000273047, CA13, UBXN11, HOXB-AS4, ENSG00000224318, ENSG00000233058, RPL36A, SERPINF1, CCDC157, MTLN, PROX1, LINC01410, AL390816.2, CD63, LOC153910, HNRNPU, POLG, ZNF649, SURF2, ENSG00000254537, RDUR, AC004895.1, ENSG00000231541, AC105384.1, LDAF1,
GAS1, ARMH3, RNU5A-2P, ENSG00000249996, KPNA4P1, RNF121, ZNF430, ENSG00000137843, ENSG00000213981, LRRC8D, ENSG00000233588, CABIN1, ENSG00000266441, MMP19, GLI2, CARD8, HNRNPAB, LOC124900557, AC114321.1, ABALON, AKAP9, TUBB3, ENSG00000223813, AC136475.8, ZNF609,
BNIP2, YJU2, FAM43A, IFITM2, ENSG00000270927, ARID3B, ZFPM1-AS1, QARS1, MIR3684, NT5DC2, ATRNL1, SMIM2-AS1, EDA, AC007463.1, SLC19A2, WRAP53, PDGFD, RNU6-136P, ZBED5-AS1, RARRES2, PRDM16-DT, FGF9, SUGT1P1, ENSG00000232117, LINC02231,
KATNIP, ENSG00000267561, PM20D2, ZNF354C, SNORD42B, JADE1, SLC26A11, SLC49A3, CSAG4, CCDC167, ABCA8, ENSG00000283101, STRA6, RAD54L, PPP2R1B, RN7SL326P, IGLV5-45, CIMIP2C, CCNC, SEPTIN7-DT, LSM8, ENSG00000270313, AURKA, FCHSD2, SEC24B-AS1,
RNVU1-3, AC011933.2, GNAI1, RNU6-612P, NPR2, MIR1250, ENSG00000233691, ENSG00000225406, GABRB2, SRSF9, MT1IP, SFXN1, SNRNP200, ENSG00000253981, SLC2A12, ENSG00000283138, CACNA2D3-AS1, CISD3, AC084879.2, TOMM22, RTN4RL1, AL591848.3, USP5, ODAD4, ENSG00000196114,
TEX35, TMEM256, LINC02461, DEPDC1, ENSG00000269842, DACH2, AC092757.2, IRAK3, PATJ, SYMPK, NOVA2, ASTN1, FBXO28, FAM111A, IRF5, BST1, OCLN, PKP2, KPNA7, FAM222A, WEE1, ZNF585A, MROH1, GARS1, TTLL9,
AC112484.1, NES, ENSG00000236569, SLX4IP, CMKLR2, GALM, TWF1, NDUFB3, NEB, ENSG00000235808, LOC100289479, ENSG00000234800, SNHG3, LY75, VCAN, USP16, AC006581.2, AC010551.2, COPS4, SEC14L6, TOMM20P2, GRIN2B, PDSS2, DEK, SNF8,
AL591845.1, ENSG00000259054, ENSG00000277013, ENSG00000256128, SNORA57, EML2-AS1, ALDOC, CDIP1, TNNT3, ENSG00000272865, INTS12, C1QTNF1, GALNT7, ST18, SLC30A2, FLRT2-AS1, MIR132, AL137246.1, HDLBP, S100Z, LAMP3, PCYT1A, ENSG00000228293, VIPR2, VWA8,
C1QTNF3, ENSG00000239985, TMTC2, ENSG00000280016, ENSG00000279673, LINC02473, LINC02199, AC091729.2, TLK2, CWC27, KCNIP2, RNF186, LINC01322, IFT27, AL161668.1, ENSG00000267287, CCDC121, RABEP2, ANKHD1-EIF4EBP3, SRP72P2, FNDC10, CXorf58, PSTPIP2, ENSG00000248564, RUFY1,
ZC3H12D, H2BC4, AC004023.1, KLKP1, KMT5A, WDSUB1, TMEM240, NUDT3, LINC00656, KCNJ15, ITGA11, ENSG00000267559, ENSG00000225807, POLR3GL, IFT43, OCRL, JMJD1C, SLC26A5, ENSG00000260803, RGS20, VRTN, ENSG00000267265, ENSG00000237027, PARP1, AQP10,
NRIP1, AC090907.1, GAD2, ENSG00000277492, AC008121.2, ATP5IF1, LOC100128939, VMAC, LINC02798, ENSG00000225125, ENSG00000279179, ADAM8, DBF4, CTNNA3, MIR4688, FAT4, THAP11, RGS11, DDX17, TBX3-AS1, LINC00574, DNMT3A, JARID2-AS1, ENSG00000258934, ENSG00000231612,
RBM4, RNU6-92P, AC010768.2, CCDC59, ENSG00000238344, ENSG00000249740, CA1, ANKRD42, ENSG00000243243, ELK3, BCDIN3D, MIR4522, SUOX, FAM32A, PTCHD1, ENSG00000257808, BCDIN3D-AS1, PPP3CB-AS1, SCAND3, PATL1, COX14, ENSG00000262471, TMEM126B, AC097713.1, LINC02747,
LIG4, ONECUT3, MIR3173, RPS29, VAPB, DIPK1A, PLA2G7, RWDD2B, ADCY1, MTFR1, NEK2-DT, CRHR1, RNU6-618P, AL133320.2, PRPF31, DSCR4, EXT2, SH2D3C, RNA5SP351, MIR596, FXYD7, UNC5A, SLC68A1, AL592494.2, USP7,
BAIAP2-DT, NPBWR2, IARS1, TTI2, ALG8, AC079384.1, TRCG1P, TRIM27, SLC38A3, DCP1A, MIR6781, AC006460.1, ABRA, TMBIM1, POLE2, C2orf72, ENSG00000233021, ENSG00000283580, SMG1, HAUS7, MIR5684, ENSG00000260914, NMNAT3, TOR1A, PHF21A,
CEP295, RNF187, FAM88B, ENSG00000237754, APOL3, PRO1804, ARHGDIA, TBC1D10A, COQ8A, ENSG00000253653, RPS10P1, KHDC1-AS1, EIF4EBP1, ENSG00000232943, AL133467.2, POGLUT2, DPYS, IDH1-AS1, DHRS4L2, SYNE4, DDX23, SERPINB10, DDC-AS1, JAKMIP3, ENSG00000215237,
MTIF2, CNOT11, SLC7A11-AS1, ENSG00000259053, CIITA, NOTCH2P1, LOC124900452, ENSG00000230821, AP001880.2, SLC41A3-AS1, SYNE1, ZNF692-DT, ENSG00000253553, RALA, CMAS, AC084082.1, ENSG00000230955, RN7SKP292, MIR145, MIR4672, ENSG00000228169, UGT2B26P, CDYL, TAF1D, CPSF2,
ENSG00000279599, ENSG00000111671, DDX28, ARHGAP20, GNA15, STIM2-AS1, MTND1P11, MIR3680-2, RNU6-533P, AL031056.1, MIR2113HG, RAB11FIP2, GAR1-DT, TCF25, LOC124900328, ENSG00000270598, MAHAC, LASP1, ZNF451, ENHO, DNAAF4-CCPG1, FAU, IL17RC, ADCY4, NDUFAF4,
PSMD7-DT, LONP1, LOC100130587, SLC9A3P2, MIR7975, RN7SL371P, MFF, SLC22A11, RPL12P10, CD33, ZNF816-ZNF321P, WDR18, KCTD7, USP44, CLCN2, ENSG00000269646, ENSG00000279858, AL034428.1, FLNC, AL358937.1, ZCCHC2, POFUT2, CLSTN2, NELFE, BAX,
IGKV3OR22-2, RBM12B-DT, IFT38, DENND4B, ENSG00000261759, WDR83OS, SCRT2, CAPN10, ENSG00000270244, NCOA6, CDS1, SMPDL3A, RHOT2, TAF7L, SWSAP1, RN7SL472P, OGFRL1, CCDC42, TFPI2, LINC01909, AC017100.1, SPAG8, AC027088.2, AL035404.2, RNF152,
AC069079.1, WNT7B, ENSG00000238164, FCGRT, ZNF541, RPS24, KAT7, ENSG00000237669, ENSG00000231622, ENSG00000266397, ENSG00000226825, AP000487.2, ASMER1, PEX6, SEC23IP, ETS2, NEURL1B, MYH2, AC128709.3, PER2, LINC02709, WDFY2, PDS5A, STARD5, SH2D4A,
ENSG00000275395, AC004466.1, ARID2, DHX15, BRI3, ZNF559, LINC02891, ZBTB14, ENSG00000279334, AC074212.1, GRHL1, AC104564.2, SNAPIN, PAPSS1, GAS2L1P2, TSPAN10, AMOTL1, TREX2, COMP, EFNB1, ENSG00000256028, RNU4-92P, P2RX1, ENSG00000224043, TMSB15A,
ENSG00000218748, UQCC3, RHBDF1, MYL11, ENSG00000272752, VOPP1, CST13P, H2AC21, RN7SL499P, LINC01550, GABRA5, RNF126, GNB5, RNF207, AC079801.1, RN7SL141P, MIR302CHG, IFNG-AS1, AVPR1B, ENSG00000279889, QRFPR, ENSG00000158169, LOC100507562, RPS4X, KRTAP3-3,
MINDY3, SP100, CNBP, ENSG00000226553, DACT2, SRC, PDCD10, CFAP298-TCP10L, ENSG00000251298, SYT4, FUT4, TRIM66, DDX6, CIRBP, MIR3158-1, P3H1, SERTAD3, ENSG00000250538, SPACA3, CISD2, MIR5687, RNU6-841P, BCYRN1, LINC01728, MRPS24,
ENSG00000249744, CPLX2, MMAB, ENSG00000267640, ENSG00000251537, CELA3A, ENSG00000253615, RPS15AP5, WIPI1, CDO1, AL391097.1, ADSS1, ENSG00000280028, CKAP5, KTI12, KIF15, ANAPC15, ENSG00000272277, ENSG00000268750, AC006357.1, RN7SL774P, ENSG00000228175, ENSG00000260443, GPBP1L1, APOL6,
ARHGEF28, BCS1L, ENSG00000126861, ATP6V1D, ENSG00000249764, LOC124900217, ANKFY1, ARFGEF2, ENSG00000239556, LINC00689, RNU6-1249P, ENSG00000234771, SDCBP2, SCGB3A2, AC009133.2, DEFB136, ENSG00000271385, STAU2, RN7SL679P, ENSG00000218586, STRN4, AC026787.1, RMND5B, SULT2B1, GGH,
AHSP, LINC00310, AC010205.1, ENSG00000254779, ENSG00000277444, LINC00554, MAGI1, TOGARAM2, RPS10P9, NDUFB4P2, ENSG00000224944, AURKAIP1, BCL9, MRTFB, HNRNPR, DNAH12, ENSG00000255432, G3BP2, ENSG00000244422, ENSG00000278945, MC4R, ING1, LOC105373440, CNP, COL6A1,
TSEN34, GCK, HS6ST1, FBXL19-AS1, C2orf76, ENSG00000234647, TMEM255B, PCSK4, CYYR1-AS1, GYPB, PDE3A, TARBP2, ENSG00000241990, RYK, ASIC4, IFT80, TFCP2L1, ENSG00000279114, AC135012.2, RSPO3, TRMT61A, LINC02615, HIKESHIP2, THNSL1, MSL2,
RPS6P10, IFT46, LINC00904, SGSH, NECTIN3, AC010336.2, AGO2, KCNIP1-AS1, RN7SL440P, ENSG00000271048, NISCH, SNAPC2, SLC26A10P, NDUFA11, ENSG00000273596, AL139123.1, PHYHD1, ENSG00000223559, MTUS1, ENSG00000249967, UHRF2, ENSG00000260475, STK3, FAM181B, AC012306.2,
ENSG00000229173, MRPS10, RALGAPA2, SLC25A37, KANK4, FAAP20, ENSG00000271230, DCXR-DT, COCH, CDC42BPA, RNA5SP330, CLTC, RBMX2, LOC124900329, CAP2, SLC22A20P, LRRC26, AC027801.1, TMEM107, DPY19L3-DT, SNTB1, NIPA2P1, ENSG00000263684, ENSG00000228274, TNFSF12,
ENSG00000269145, LTAP1, NFKBIZ, ZNF174, EID3, AKR1D1, JMJD6, SLK, C3orf49, ENSG00000123870, ENSG00000261332, BCO1, TENM3, LINC00552, AC091820.2, ENSG00000261208, ACE2-DT, GATA6, THAP7-AS1, THRA, MLANA, SUPT20H, C2CD4A, MMUT, C12orf75,
ADAT3, MAP3K13, ARHGAP1, LOC124904116, MIR581, LINC02757, ZBED8L, MIR7111, EPHA5-AS1, MTFP1, HECW2, ZSCAN9, RFX5, RIPPLY2, LPL, ENSG00000214999, ACP6, LOC124904152, SP4, FNTA, RNU6-728P, STAM-DT, NT5C, BRPF1, CDC25A,
MIR4503, TGM5, CDC42BPB, AL035701.1, ENSG00000275630, AP005329.3, ATP6V0CP3, CLK3, ENSG00000257582, FBXO33, PPIAP68, PIK3CD, AC008269.2, RNU6-481P, AC245140.2, AC005614.1, ZSCAN25, MIR3142HG, ENSG00000244255, ENSG00000278773, COL28A1, MET, SRL, MIR7974, ENSG00000219702,
PPP1R13L, MIR191, RPS6KB2, NTMT1, ENSG00000228512, PPM1D, RPS3AP18, KDF1, AL137802.1, LMO2, SPTLC1P1, BCL2, AC015631.1, VWA5B1, ENSG00000271443, SCGB1C1, ENSG00000274798, GNPDA1, ZNF578, NOP16, FCN2, ENSG00000260714, GLRA3, ZNF281, KRTAP9-6,
LOC105377198, CA5BP1, MED10, SCD5, ABCA9-AS1, AL357936.1, C3orf52, PIN1-DT, VWFP1, INO80B, AC124276.1, GPC6-AS1, RNA5SP236, DKK1, AC123912.2, RPL21P29, ENSG00000267142, LYLDT1, PLOD2, C1orf185, RHOXF1P2, ENSG00000239828, LINC00707, RN7SL272P, CLIP4,
AZI2, MIR548X2, CACNB1, CNEP1R1, MIR5189, SWI5, LOC644909, HEMK2, TMEM87B, ENTPD8, FLG-AS1, ENSG00000176654, AL078581.2, AC007216.2, ALG6, ENSG00000237584, FLT3, ATP6V1E1, CALB2, MRPL30, TRPV4, ENSG00000227706, TPK1, MIR3617, ZBTB26,
VTRNA1-2, ENSG00000224092, ENSG00000224933, ENSG00000213297, ENSG00000271013, DSE, IGLV3-7, MAP2K7, CALM2, RICTOR, AC098828.2, ZNF736, OSTCP2, SAMD10, MAN2B2, URB1, HDAC2, ARHGEF3, NME1-NME2, DRC8, HOOK3, ENSG00000263063, GCDH, MLH3, IRGQ,
HNRNPLL, AC009988.1, LANCL2, ENG, SGPP1, SGCA, PHF10, ZNF628, ENSG00000230521, SYT14, GLIS1, AC053503.5, SLC12A9-AS1, XPA, PLOD1, OLMALINC, CIDEB, SLIRP-OT1, PLAGL2, CDC26, ENSG00000232725, AL451007.2, ENSG00000259750, TMEM116, ADARB1,
DLEU2, ENSG00000214659, IFI44L, ENSG00000223353, AC106789.1, PIKFYVE, TMEM214, LINC00665, ENSG00000263606, ENSG00000229836, DDX31, SERPINA5, KIF26B, GTF3C6P3, CNOT9, RPS6KB1, SLC35A1, ENSG00000237139, FAM227B, OR2B11, ENSG00000250910, TMEM177, AL133304.1, KRT18P55, ENSG00000259595,
CASS4, LINC00626, ENSG00000279711, RNASE2, MFSD12, ARL4A, ENSG00000267656, TRAPPC13, GDAP2, ENSG00000259349, ARPC5L, ENSG00000232807, PCDHGA8, STX18, ENSG00000236008, AC002456.1, ENSG00000277732, EXOC2, AL645941.3, LINC02691, ENSG00000233304, TRBV6-8, MIR200A, ENSG00000239332, ENSG00000279122,
OR51F1, HMGN1P32, SEPTIN7P6, CKLF-CMTM1, MORF4L2, MRPS17, ENSG00000278895, NAAA, PACS1, ZNF211, EPIC1, B4GALT1-AS1, PEX16, AL354984.2, DMXL1, MTX2, MRPL46, ENSG00000254979, SLC6A17-AS1, MIR124-2HG, LOC105377134, AC135050.4, LRRD1, FADS3, PRKAR1B-AS1,
SCTR-AS1, PPP2R3A, LDLRAD4, HRAS, FAM13B, RNA5S6, FZD9, GFM1, TAB1, CGRRF1, COP1, ENSG00000280340, JAKMIP2-AS1, CD164, B9D1, FOXA2, NCALD, DYNC1LI2, RPGR, ENSG00000275634, RAB44, C1QBP, SRCAP, NCOA5, MGAT3,
SCMH1-DT, UBE2E3, TMEM63C, CCNE1, AP001198.2, NDUFV3, LOC100422526, HPX, ANXA2R, LOC124905134, HERPUD2, ZNF394, PIK3C2G, KCNH2, KCNH3, STAG1-DT, UBTD2, IVNS1ABP, DLGAP4-AS1, INAVA, SLC66A2P1, LOC124902045, ZBTB34, ESR2, OR4D8P,
TOR1AIP2, ENSG00000283659, ANKUB1, DLG3-AS1, LINC01569, KIF5A, ARCN1, RPS27AP5, FBXL16, UST, ENSG00000258582, ENSG00000214369, NUP155, CEP57L1, TRPM6, BEAN1-AS1, ENSG00000232057, PAEP, PRPF39-DT, ENSG00000269547, CA3, CYP17A1-AS1, ENSG00000277460, FGF14, AP001107.2,
WDR93, AC093249.2, RN7SKP218, ACP7, PROSER2, ART1, OR2W1-AS1, MYL5, ACTN1, ENSG00000249421, RNU7-13P, TFEC, GORASP2, TBCB, VPS29, ZNF407, ENSG00000280367, ENSG00000267699, PUSL1, IGSF11, SLC17A5, RAPGEF3, RPAP2, ENSG00000269961, PBLD,
ZNF831, MYL6B-AS1, EID1, POFUT1, SEMA6B, AC244453.2, LOC105372295, AC104389.2, SLC6A11, MYHAS, MRPL52, TRIB3, TAFA4, TMUB2, ADAMTS15, ENSG00000231926, RNA5SP31, PEX19, CNIH2, MEPCE, VEZF1, IBA57, TOMM40, AL121672.3, AC008750.5,
TBC1D8B, FSBP, HAGHL, COL26A1, MIR3692, TMEM184B-AS1, ENSG00000227864, ENSG00000216475, PCBD1, RALGAPA1, AC009097.4, ENSG00000267654, HCN2, BSND, DNAJB4, ICAM2, AC087239.1, ENSG00000258311, PLAAT5, CKS1B, IL6R-AS1, BRD2, ENSG00000229143, ENSG00000229266, EVL,
FLJ38576, GPR17, JPH1, DECR2, FRG1, POU6F2, CRYBG3, AC018695.6, RIPOR2, CLDN4, RAB11FIP5, ENSG00000253480, AL133243.3, AP000282.1, GSK3B-DT, SLC9A2, ENSG00000279708, LOC105370947, IRF1, RELL2, CRISP1, RDH11, MIR124-2, C6orf62, DCTPP1,
ENSG00000249245, MERTK, ENSG00000230781, LOC105379292, ZNF143, VDR, RPL13AP20, GFOD3P, MPHOSPH10P1, TMEM201, LOC101928450, PPP2R5E, ENSG00000197912, ENSG00000184188, ENSG00000265907, ENSG00000234174, TUBG1, ENSG00000261884, PIEZO1, CEP85L, MIR5011, RNU1-62P, TMEM138, FAR1, AC083880.1,
CACNA2D1, SNORA16A, SCAPER, ENSG00000279886, FPGT, SOX10, INPPL1, ENSG00000275666, SLC37A3, LCE2A, DPYSL5, KCTD2, ENSG00000263237, MIR4715, RNA5SP470, AL138899.1, PAQR4, DICER1, CDCP1, ENSG00000250522, ENSG00000214433, ARFGAP2, RNU6-996P, CDH24, MIR2114,
AC092535.4, AC074138.1, ENSG00000184523, C10orf88B, MIR7973-2, FASTKD1, NIT2, ENSG00000253820, WARS2-AS1, BMPER, IQUB, PHKA1, MORC2-AS1, SPA17, RAB28, ARIH1, AP2S1, LRIG3-DT, NLK, NUP37, PHC1, AC069023.1, ZNF574, ARF6, LRRC37A16P,
AC068987.2, ENSG00000188002, RAB14, AC011495.3, GABRA1, NMD3, ENSG00000249189, UTP14A, MIR5091, ENSG00000257681, IDI1, ENSG00000215002, ATP5MK, CDH16, PRRX1, CMAHP, SF3B4, HIPK3, WWC3, MATCAP2, PORCN-DT, YEATS2, ENSG00000279611, CCL27, ZNF254,
AC004637.1, P2RX6, AC064807.2, PPP1R14B-AS1, PKIB, IFI35, RAB4A-AS1, LPAR5, SLC3A1, MCRIP1, FOXP2, ENSG00000273961, RBBP4, GGA1, MIR196A1, LINGO1-AS2, MIR548H3, ENSG00000232334, LINC01849, NPAS2, KRT80, HIRA, IQSEC2, LOC124900183, DNM3,
MFAP4, SPATA41, LINC02889, AC099313.1, SSX2IP, ENSG00000243583, TMEM237, PPCDC, PARP6, TMED2, ZNF322, KRT8P3, KLF16, RFX2, LINC02389, NXPH4, CCDC74A, NFE2L1-DT, FGGY, MTF1, SPARC, AL355297.2, HPN-AS1, ENSG00000233613, AL135905.1,
XPO1, PPP4R3A, TAS2R62P, ALDH18A1, ARHGAP36, NUAK2, PPP2R2C, CAMKK1, TREML4, ZC3HAV1L, POLD1, HYCC2, AC113331.1, AL049835.1, DLGAP1, ZNF362, SCN1B, ALDH7A1, BNC2-AS1, HNF1A, PPIEL, AC068492.1, F3, AC118755.1, ENSG00000213028,
RN7SL738P, FAM161A, VMA22, MT-ATP8, TSPAN16, FNIP1, DTNBP1, HOOK1, ANAPC10, SDF4, TGFA, RPS3P3, KLHL5, C1orf210, UBXN10, YES1, DCAF12, ENSG00000272455, AL356130.2, RGS7BP, PRMT1, AC009118.2, AC022916.4, NKX6-3, ENSG00000279183,
PLAAT2, INHA, ZNF878, CHFR, TUBB4BP2, LRRC74B, RPSAP52, ROCK1, ST6GALNAC6-1, SHKBP1, ENSG00000251445, SNORA64, MIR101-2, RNU6-9, MIR4795, ENSG00000269693, FAAH, SNHG1, LINC02541, UGCG, ZBTB2, AC117500.3, GPR160, TNKS2-DT, DHX34,
IPO13, BCAM, ABCG1, STK4, FAHD2A, SIRT7, TMEM130, ABHD11, ZNF91, RNU6-1158P, TRAPPC3L, MNS1, SELENOF, ZNF668, ENSG00000231231, GUSBP2, AC087388.1, ZNF827, AC004522.3, COPG1, INTS2, NUDT21, TTYH1, ATF6-DT, DLX2-DT,
AC006947.1, ABLIM3, PARPBP, SRSF6, COPS7B, PLAC1, MIR4492, ENSG00000248727, ERLIN2, FAAP24, AAK1, MAST1, TMEM216, LOC124900333, ZDHHC18, GDF6, SKI, COQ6, ENSG00000283623, ENSG00000280092, AL049552.1, WSCD1, MT-ND4, NAMPT-AS1, FO704657.1,
PKNOX2-AS1, RN7SL269P, C1RL, ENSG00000273155, SEMA3C, RN7SL130P, AC079305.1, ENSG00000235945, NAB1, PLEK2, LRFN1, TMCC1-DT, TOP3B, SAP18, RAB37, LRCH4, LINC02018, DPPA4, SNORD49A, OPTN, ENSG00000240790, AP003717.1, ENSG00000279422, MIR4299, STIP1,
AC012511.1, ENSG00000215117, AC087664.1, LOC105370969, RLF, KIFC2, ENSG00000274664, CAMK4, GPX3, MIR3198-1, ENSG00000271707, PDE4A, TIMM23, CDK18, SNORD34, EBNA1BP2, ULBP2, ENSG00000159712, SNORD82, AC090948.2, FOSL1, VGLL3, SVOPL, RAD51AP1, SLC25A13,
ENSG00000283147, WDR86, SPP1, GPR12, ENSG00000267778, ESAM-AS1, RAD9B, MIR33B, UNC5CL, ZFR2, FMR1, ZNF592, AC108136.1, LOC124900293, GLMN, ENSG00000267986, HAUS5, ENSG00000225407, AC079907.1, GLRA1, MRPL14, ZNF799, ENSG00000239899, GPR101, BPNT2,
GMPPB, CRTC1, SPAG16, MAP1S, SLC25A11, AC106739.1, SNAP23, PAN3, TBXA2R, TBK1, CDKL2, CNGB1, LINC01950, RPL7AP5, AC009269.3, STK40, VPS37A, ADISSP, TRPV3, TMEM144, FADD, RNU6-761P, Z97653.1, AKAIN1, NIBAN1,
FLT3LG, ENSG00000259130, FUT8, AC115622.1, SYNPO2, SPDYC, ADGRF5, CCNP, ARMCX5-GPRASP2, MANEAL, ENSG00000276418, AC093423.2, YKT6, ENSG00000279992, RABGEF1, RPLP0P12, DCK, KCNN1, LINC01010, SYT10, DCAF8-DT, FCRL4, ENSG00000246323, ATP6V1E2, VIRMA,
CFAP69, SDF2L1, ENSG00000282206, EIF3B, NOMO1, RANBP9, DNAJC3, LOC101060021, ANKRD40CL, HJURP, RNU4-9P, CXADR, DEAF1, DTNA, ENSG00000231643, TBC1D26, LINC02517, LOC107986951, LINC01431, KHNYN, ARHGAP28, KCNE3, HOXC13, PRR30, RBM48,
MARK2, TXNDC15, SAT2, LMO7, AC009336.1, RCAN2, C11orf65, SLC9B1, ODAM, ENSG00000236021, LHFPL6, ENSG00000197536, ZBTB42, ENSG00000249590, MRAP2, GRPEL2, SLC12A6, NRL, AC010997.5, AL360157.1, ENSG00000205534, MIR924HG, POMT2, ENSG00000214111, LHX6,
ENSG00000277602, AP001893.3, OTOF, EXOSC1, ENSG00000179082, AC019349.1, AL359091.4, ENSG00000278977, CNIH4, TRIP4, SLCO4C1, SLU7, RN7SL126P, MYCBPAP, TLR4, MIR7156, NCKAP5-AS2, UNC45B, AC087893.2, WDR12, TRAJ7, MIR6124, ZCRB1, XAF1, RNA5SP282,
ENSG00000259381, OSGEP, MIR4310, ENSG00000268729, ENSG00000236822, RPL31P34, ST6GALNAC6, KDELR2, HAP1, SETD2, LRRC75A, ENSG00000250715, AUTS2, CBLL1-AS1, CLDN12, SH3BGRL, TULP2, LINC02931, PDE5A, NAV2-AS5, CES4A, AC093072.1, POPDC3, LINC02112, NMRAL1,
KLK11, HOMEZ, KLHL41, LINC02532, MAP1B, MIR7-3, ATPAF1, OPTC, RN7SKP42, NUTF2, RPS10P5, PCGF5, RNU5A-8P, GEN1, SLC16A13, CIB1, C11orf96, ENSG00000224896, MIR3180-5, EVA1A-AS, ZNFX1, MDGA2, TOX-DT, MAGI1-IT1, LINC02902,
VENTX, ATP5MG, ENSG00000228453, ZDHHC21, SPTLC2, AFDN, PCCA, ENSG00000279244, RAX, PEX11G, ENSG00000231160, RGN, MGP, RNF32, TP73, PBXIP1, SLF2, MIR4435-2HG, ENSG00000262801, KCNJ10, PRKN, VMA21, RPL9, ENSG00000244153, OR2F1,
PABPC5-AS1, L3MBTL4, NRARP, BHLHE22-AS1, CMKLR1, PGAM5, KHK, CIMIP2B, RNU6-112P, CEP162, MPRIP, C10orf143, MYH10, RPL10L, ENSG00000259717, ADCY5, MRPL57P8, TREH, WNK4, PRP4K, MILIP, C7orf33, OSGEPL1-AS1, PDE6H, SFXN5,
GAL3ST3, AC007370.2, MIR3908, ENSG00000259315, ADAM10, CST7, NRBP1, EXOC7, AC025465.3, ZNF774, PPP1R17, ANGPTL2, ENSG00000281937, UPP2, AL109945.1, ENSG00000245958, ENSG00000253410, MARCKSL1, ATF6, TFEB, NR0B2, TMEM204, CEMIP2, HIC2, LINS1,
HROB, NGFR, THBS4-AS1, AC108488.1, LNX2, TP53I3, CALML6, LARGE1, ENSG00000179038, AP000547.3, AC022469.2, PDIA2, ADCY3, SPTY2D1, COMMD7, GAPVD1, UBXN1, LINC02282, LINC01902, CDK20, ENSG00000268957, GLB1, PEF1, ENSG00000272078, AC136475.3,
DCTN3, CTRB1, RN7SL706P, CHRNA1, USP20, RGL4, PCDHB8, ENSG00000225880, DENND10, RPS2, OXA1L, NHSL3, AL591686.1, ENSG00000239944, ASTN2, ENSG00000280229, KCNF1, CEP97, RNU4ATAC11P, DLX4, ENSG00000283189, UGP2, MREG, PDE1B, ENSG00000272524,
RN7SL334P, C19orf73, AC015726.2, RHOD, ENSG00000235280, ANAPC1, H3-3A, HMG20B, PBK, SMG5, MDH1, SUGT1-DT, SOX9, AC073333.1, PTP4A1, AFF2, AC010654.1, ESRP1, RUMY2, ENSG00000233780, OIP5, ENSG00000205361, CNTNAP1, CLIC6, ZKSCAN2-DT,
PSG1, SCARB1, SLC25A12, ENSG00000258999, AC136443.3, MOGAT2, EIF2AK1, C19orf48P, DENND6A-DT, AC003965.2, METTL21EP, ARPC4-TTLL3, MTRF1L, SOBP, NDUFA9, MSC, AL596188.1, MIR503, MIR4779, XXYLT1, LINC03235, AC120042.1, AC138761.2, ENSG00000234502, PADI1,
ENSG00000259512, ENSG00000250886, ENSG00000259096, AL513122.2, AC092354.2, TADA1, METAP1, NRROS, AC010547.2, ENSG00000235316, YRDCP3, ENSG00000269181, CDH1, ENSG00000278050, ENSG00000259459, HMGN3-AS1, RAP1GAP, GLRB, Z97205.2, ENSG00000178081, MTPAP, RNF170, ENSG00000277986, MASTL, MGST2,
RPS15AP23, ITPRIP, PURPL, ENSG00000170919, GNAO1-DT, PEX39, DLGAP5, PDK3, EPO, TTC21A, ENSG00000231072, ENSG00000267245, CD24, AQP8, ELFN1-AS1, AC092916.1, AC025752.1, H3C9P, BPIFB5P, TMEM266, AC010463.2, GIMAP2, SLC26A2, ENSG00000261574, AC121761.2,
ENSG00000236894, SYT9-AS1, MMP9, TEAD1, AL365356.4, KCND3, LOC101926907, ENSG00000258244, CDKN1A, PCNP, RADX, RASA4, AC112495.1, AC012506.2, LIN28A, CHCHD1, IRAK1, ZNF593OS, ZNHIT2, CDCA5, ZSWIM6, ZNF391, PART1, KLHL42, LINC01097,
ENSG00000245904, AC091849.2, ENSG00000255663, ENSG00000283156, ENSG00000259084, TMEM51-AS1, GPATCH3, GPR83, PAQR5, SP110, ZFYVE9, HEMK1, CHI3L1, GTSCR1, OSBPL7, TRABD2B, TYRP1, AC074029.3, SUMO1, PSMC6, AL136985.2, BACC1, AC137590.1, LRP2BP, MIR6165,
PFN3, RPL19P14, PKD1P6, ZNF200, LUC7L2, SEPTIN9-DT, STXBP6, SNAI2, CFAP276, KHDC4, AC109309.1, ENSG00000251405, SNX20, AL928921.1, DRD3, LOC124903398, S100A5, ENSG00000279069, KCTD12, LOC102723566, PIGC, TSPYL1, ENPP7P9, CCDC162P, RTN3,
ZNF652, TRIP10, ATP6V0A2, UGDH-AS1, ENSG00000249085, MOCS3, ENSG00000255522, AC117386.2, CACNG6, ENSG00000225905, PROSER1, ENSG00000273257, MIR5681A, CERCAM, NR4A2, AL031666.3, ZIK1, ENSG00000257730, UGT3A2, ENSG00000283635, EOGT, LOC124905173, CTDP1, PRDM12, ENSG00000260498,
FAM219A, NCOA7, RNU6-53P, DHODH, BLTP2, ENSG00000214264, ENSG00000279176, YAP1-DT, COXFA4L2, HCN4, AL139384.2, RBFOX1, SLC10A4, ABCA7, INO80B-WBP1, MIR6070, SMKR1, PRKRA, MIA3, AL513165.1, HEXA, THAP3, SLC25A22, ENSG00000230310, USP28,
SLC38A4-AS1, LINC01343, PLIN4, KLF5, KPNA4, OR5T3, ST6GAL2, AC025031.3, LINC01915, ARHGAP25, PCBD2, SDAD1P1, LRTM2, OR2L3, LINC02453, OSTM1, INSL6, CRYGEP, ZFAND5, CHST13, ENSG00000250656, PICSAR, APOBEC3D, SH3BGRL2, PCDH18,
IMMP1L, TPI1, KCNA7, ENSG00000269038, LOC105371597, AL049780.2, ZNF674, BTBD2, XYLT2, LINC01140, SSR2, UGT3A1, AGL, SNRPF-DT, SHROOM1, DRAXIN, ELMO1, ENSG00000250762, LTB4R2, LSAMP, LOC124906892, SLC8A2, ENSG00000269590, CAPN1-AS1, MISFA,
GABRB3, TWNK, KMT2E, NPAS3, VAC14, ENSG00000229814, MRPL1, RMC1, RHCE, SDF2, S100A13, RNU6-7, PHETA1, GBP4, CAPN9-AS1, DLK2, AC021491.1, RPL13P2, BCL2L11, LAMC1, RPLP0P10, ADH5, LINC02731, RNA5SP531, SPAG17,
CREB3, NFX1, AOPEP, RPS15A, ENSG00000223782, WEE2P1, ENSG00000271430, TRNAU1AP, CYP27A1, TRMT5, EIF2S3P1, PDZD9, AC025244.1, RINT1, PRRT3-AS1, ENSG00000159247, HPF1, ATP5F1C, ENSG00000283515, LYSMD4, ENSG00000259333, LOC105370061, KCNAB2, RPS26, RPL34P18,
TM4SF19, ZNF235, YPEL4, RTN4, HCG27, IFI16, TAF4B, RNU7-160P, TMEM222, CBARP, SEC62, SOX21, ENSG00000278999, FGFBP3, RNU6-418P, NDUFB11, IL4R, SHC2, DIPK1C, ARID3A, PTPRS, RNF113A, SMYD1, AC008940.1, EHF,
ZFYVE16, ZKSCAN4, IGLV3-19, ENSG00000201533, SESN3, TNFSF15, RUNX2, ENSG00000283219, PER1, RPL21P42, AC078962.3, MIR3659HG, AC022784.3, ENSG00000242242, TXNDC16, BRSK1, ACTN4, ENSG00000251450, AC022150.2, ADAMTS18, ENSG00000277524, AL512288.1, SMAD6, AC007349.1, SPIN2B,
LINC01864, ANKRD16, ENSG00000279475, RN7SL842P, ENSG00000166848, VGF, NSMCE1-DT, MYH7B, DNAJC25-GNG10, CCNT2, GATB, TRAJ41, GLYR1, LURAP1L-AS1, PLEKHA6, FBXW2, AC012462.2, DENND5B, ENSG00000226580, NACA, MYCL-AS1, NR1H4, LRRC38, C18orf32, SPAG1,
GPHRA, OR7E14P, LINC02140, JCADP1, QKI, ENSG00000229048, AC020922.3, RAB22A, ENSG00000277324, MUC12, PIRT, ZBED6, ENSG00000256196, CTSA, ZDHHC3, ENSG00000248092, EBF4, MIEF1, TMEM141, ARHGEF38, ENSG00000231699, ZFP90, NSMCE4A, GOLGA2P5, PPM1N,
GSDMB, ENSG00000237164, G6PD, C14orf119, RN7SL556P, SLC4A4, PAH, PON3, MIR32, LHX2, CA15P1, ENSG00000237612, AC084781.1, SULT4A1, ENSG00000267422, ANKRD62, AP003396.3, ENSG00000280151, LINC01605, ENSG00000249378, SLC22A13, AC004160.2, GUCA1A, PAK3, ENSG00000254297,
RWDD3-DT, NLGN4Y, RSPO2, STRIP2, PLPP2, GUSBP1, F8, LINC02548, SH3PXD2B, ENSG00000262950, RBM43, TTC36-AS1, LINC01436, ENSG00000225938, ENSG00000226942, KTN1-AS1, ART5, RNU6-992P, ABCB1, H4C1, RNU1-94P, MRPL34, ENSG00000280744, FAM9B, TCEAL8,
SSB, ENSG00000260285, TRPC3, SMN2, IGDCC3, NHSL2, PPFIA4, IGHVIII-67-2, PRSS51, TLNRD1, AL121890.3, WDFY3, ENSG00000228485, TRAV6, CTB-30L5.1, ITGB1, HK2, RRAS2, ATF4, XRCC3, SNCA-AS1, CLDN16, HIVEP3, SNORA17B, BATF3,
ENSG00000229550, AC105429.1, PKLR, NPNT, RNU6-653P, BMP6, C3orf80, NFKBIL1, GOLGA4-AS1, ZNF529, WNT7A, ENSG00000238286, RIMKLB, SDK1, CHSY1, VASH2, PRSS27, CZIB, ZNF862, ENSG00000244039, FAM86B1, LINC02529, TRAJ47, MOXD1, AC005332.4,
LCT-AS1, GPRACR, TIA1, AC004854.2, AL132655.3, LOC105371574, POLB, SCAND3-AS1, TRUB1, TMEM236, MIR3616, AP000892.1, PSEN2, GFER, H2AC2P, PVR, ENSG00000235491, PARS2, MIR7848, NOP2, CCDC13-AS1, TADA3, DPP4, PALS2, ADAMTS4,
IFITM1, SLC39A1, SLC38A5, AC068790.9, PLD6, ENSG00000249519, SNORA70D, AP000265.1, SMIM1, ZDHHC12, ITFG2-AS1, MYO1E, VIP, AC104640.1, ENSG00000278193, WNT9A, AF127936.1, CDCA7L, ENSG00000249738, ANKK1, SBK3, GADL1, ENSG00000142539, ENSG00000232627, ZNF684,
ENSG00000229758, DNAJC19P4, AL117379.1, ARMH1, RANBP17, ENSG00000276185, H2BC7, NINJ2, COX6B2, LINC01332, AP005120.1, MMP25, CPA5, RAMAC, MAFA, ENSG00000255422, LOC101928499, SDHAF3, MAPK8IP3, DBF4B, ENSG00000236065, ENSG00000186543, ENSG00000260806, CHCHD4, SMPD3,
PGBD5, CYTOR, GAB1, KCNJ4, OGFOD1, ENSG00000279369, ENSG00000233723, LINC02029, AC006111.1, AL365181.4, ENSG00000227495, ENSG00000231884, CCDC174, ENSG00000261672, DOCK3, SLC30A9, LINC00996, DEFB119, ERBB4, MOSMO, AL133232.1, BX323046.1, VN1R38P, RAB25, PKHD1L1,
CHURC1, ZNF425, ADAMTSL1, LOC105372435, TSPAN15, ZPR1, NRCAM, FLJ30679, ENSG00000238063, TMEM94, DEXI, LSM11, AC068286.1, TMEM60, RNF183, HSD17B11, ENSG00000234683, PKP4, CATSPER4, AC012560.1, ATP6V0D1-DT, TMEM190, RPL12P12, ULK1, FEN1,
ENSG00000224967, GNA14, DLD, ENSG00000158747, MARS2, ZMPSTE24, AC021594.1, MINDY2, B3GNT7, ENSG00000258527, ZNF280D, AC063962.1, TSC22D1, H3P41, ZNF232-AS1, RPS20P33, ENSG00000223436, DHRS11, FAM174B, AL358115.1, ENSG00000227141, AC023794.5, BTF3, AC114489.1, TUBB8,
AC004053.1, TCEANC2, AL158151.2, LOC124900309, ICAM3, PGC, FAM53B, LYSMD3, ITPRID1, SNW1, ZNF426, ENSG00000234001, SYNGR4, INPP5E, USP38, PPP1R36, ENSG00000228146, LOC124900380, GMDS-DT, SIKE1, SOD1P1, AOX2P, COPS7A, GATAD2B, CCL25,
GNAI2, FFAR3, BRAP, CYP11A1, ZFP30, ENSG00000281162, ENSG00000232668, LOC124906377, ENSG00000270695, RPL13AP26, CA14, TRAJ32, KCNT2, LOC105379327, NUCKS1P1, NACC2, CDC20B, SMG1P1, PBX3, MALAT1, MAP3K6, B3GALT1-AS1, PSMC1, MAP3K2-DT, SMC6,
TSTD2, TTR, ZSWIM4, PCDHGA10, OR4G3P, AC005597.1, ZNF22-AS1, ENSG00000239559, NUPR2, SIX2, PAQR7, MIR200CHG, AC010982.1, RNU6-1290P, NT5DC4, AC010913.1, CSTB, CASP2, FBXL9P, HAUS5-DT, MOSPD1, CYCTP, HABP4, ASB4, CD274,
AC006116.9, SHF, RHBDF2, AC106028.5, FMN1, WNT10B, AC079760.1, RNU4-80P, RNU6-939P, ITK, BLOC1S6, TACC1, NIPAL3, CARD14, IFT70B, MAPDA, BTLA, PANX2, CSRNP3, CEDORA, SRPK2, SLC35E1, NSUN4, ZNF837, HRCT1,
RNF166, FAM169BP, SBNO1-AS1, MIR487B, ENSG00000279983, AC016717.2, ENSG00000257359, ENSG00000214189, SGTA, PAM, VRK1, MLXIPL, ENSG00000272741, RBM14, PSMG3-AS1, ENSG00000269095, PDLIM7, TMEM167B-DT, PARAIL, ECE2, HTR6, TSPAN7, TGFB3, TSPY26P, CA2,
UHRF1, AC069213.1, MTHFD2P2, AL161457.1, GOLGB1, ENSG00000234323, TRAF6, ENSG00000258633, SEMA5A, ENSG00000224235, TIMM10, ARHGAP42-AS1, AC104135.1, LINC01886, ENSG00000278876, AMER3, OTUD6B, MIR548AW, EML4-AS1, NRDE2, ENSG00000225402, LOC124900372, ADK, TRIP6, NR2F2
